# cfa-miR-185

Organism: Canis lupus familiaris
Source: miRDB v6.0
Method: targets predicted by MirTarget, scored from 50 to 100; a score above 80 is most likely real

Predicted targets, score 80 to 90 (84):
TERB2 CRTAC1 GRM1 FGR MFSD1 HPSE2 MIER1 PPP6R1 KLHL29 FUT2B GRPEL2 DPYSL2 DERL2 WNT9B GJC3 C1GALT1 UBE2H CCP110 KCNRG PPM1L HGH1 KDM2B TMEM252 TEX21 NCAM1
WSB2 ERCC6 XPO7 VAPB IMMP1L KAT7 PSME3 KRT124 LOC484969 ASXL2 ROBO2 MSI1 TRIM66 STAT3 LOC102152005 RERG LRP1B CPNE6 USP3 MAN1A2 DNASE1L3 GALP ITPKB IGF2R SLC9A1
IL7R MAT2A EIF4B NFATC3 AKAIN1 FGF6 ACSL4 CBFA2T3 SH3BP5 SYN2 METTL16 TNFRSF19 LOC485601 MYLK HIC2 LOC100687459 LHX2 ATP1A3 SDHC ENDOD1 GJA10 MTCL2 LPCAT3 RALGAPB CNOT9
PGAP2 COPS4 SREBF2 PLXDC2 ATP13A5 TJP1 GABRB1 NCOA5 SCAMP5

Predicted targets, score 90 to 100 (47):
- SCD (stearoyl-CoA desaturase)
- RNF20 (ring finger protein 20)
- RP1 (RP1 axonemal microtubule associated)
- LOC111089960 (protocadherin alpha-7)
- GNB3 (G protein subunit beta 3)
- CCNDBP1 (cyclin D1 binding protein 1)
- SRGAP2 (SLIT-ROBO Rho GTPase activating protein 2)
- JARID2 (jumonji and AT-rich interaction domain containing 2)
- ANXA13 (annexin A13)
- HP1BP3 (heterochromatin protein 1 binding protein 3)
- DYNLL2 (dynein light chain LC8-type 2)
- PIK3R2 (phosphoinositide-3-kinase regulatory subunit 2)
- ADAM22 (ADAM metallopeptidase domain 22)
- RERE (arginine-glutamic acid dipeptide repeats)
- LOC119863909 (protocadherin alpha 13)
- ATP6V1G2 (ATPase H+ transporting V1 subunit G2)
- MIS18BP1 (MIS18 binding protein 1)
- ZFP1 (ZFP1 zinc finger protein)
- ALYREF (Aly/REF export factor)
- ADGRL1 (adhesion G protein-coupled receptor L1)
- ATP6V1F (ATPase H+ transporting V1 subunit F)
- TRIM46 (tripartite motif containing 46)
- NIPSNAP1 (nipsnap homolog 1)
- TAF3 (TATA-box binding protein associated factor 3)
- DLG2 (discs large MAGUK scaffold protein 2)
- CA10 (carbonic anhydrase 10)
- OTC (ornithine transcarbamylase)
- SGMS1 (sphingomyelin synthase 1)
- PAK6 (p21 (RAC1) activated kinase 6)
- ZNF581 (zinc finger protein 581)
- KALRN (kalirin RhoGEF kinase)
- IKZF4 (IKAROS family zinc finger 4)
- SPMAP2L (sperm microtubule associated protein 2 like)
- GPX3 (glutathione peroxidase 3)
- DEPTOR (DEP domain containing MTOR interacting protein)
- SNAP25 (synaptosome associated protein 25)
- ARID1A (AT-rich interaction domain 1A)
- SF1 (splicing factor 1)
- SMG7 (SMG7 nonsense mediated mRNA decay factor)
- SLC24A2 (solute carrier family 24 member 2)
- FSHR (follicle stimulating hormone receptor)
- LOC119863934 (protocadherin alpha-12-like)
- PKHD1 (PKHD1 ciliary IPT domain containing fibrocystin/polyductin)
- ABHD4 (abhydrolase domain containing 4, N-acyl phospholipase B)
- GRID2 (glutamate ionotropic receptor delta type subunit 2)
- RAE1 (ribonucleic acid export 1)
- RAB35 (RAB35, member RAS oncogene family)

Transcript models since retired from RefSeq, score 80 or more (222):
XM_003432964, XM_003640029, XM_005616180, XM_005616182, XM_005616183, XM_005617746, XM_005617865, XM_005619491, XM_005619492, XM_005619493, XM_005619494, XM_005619495, XM_005619496, XM_005619497, XM_005619498, XM_005619500, XM_005619502, XM_005619503, XM_005619679, XM_005620188, XM_005620189, XM_005620193, XM_005620194, XM_005620195, XM_005620568,
XM_005621145, XM_005621492, XM_005621495, XM_005623208, XM_005624459, XM_005625383, XM_005625384, XM_005625481, XM_005625485, XM_005625657, XM_005627044, XM_005627464, XM_005627466, XM_005627806, XM_005628229, XM_005628465, XM_005628466, XM_005628956, XM_005628957, XM_005628959, XM_005628960, XM_005629672, XM_005629674, XM_005629702, XM_005630110,
XM_005630121, XM_005630122, XM_005630123, XM_005630377, XM_005630378, XM_005630379, XM_005630622, XM_005630886, XM_005632015, XM_005632310, XM_005633416, XM_005633417, XM_005633418, XM_005633419, XM_005633420, XM_005633422, XM_005633423, XM_005633572, XM_005633574, XM_005633575, XM_005634227, XM_005635049, XM_005635051, XM_005635052, XM_005635053,
XM_005635054, XM_005635055, XM_005636190, XM_005636193, XM_005636196, XM_005636618, XM_005636638, XM_005636639, XM_005636640, XM_005636641, XM_005637483, XM_005637930, XM_005638069, XM_005638070, XM_005638071, XM_005638236, XM_005638474, XM_005638498, XM_005638758, XM_005640714, XM_005641011, XM_005641012, XM_005641014, XM_005641407, XM_005641505,
XM_005641699, XM_014106874, XM_014106957, XM_014107437, XM_014107721, XM_014107724, XM_014107725, XM_014107730, XM_014107731, XM_014107732, XM_014107734, XM_014107748, XM_014107988, XM_014108140, XM_014108321, XM_014108415, XM_014109084, XM_014109378, XM_014109634, XM_014109733, XM_014109734, XM_014109735, XM_014109736, XM_014110568, XM_014110863,
XM_014110868, XM_014110875, XM_014110883, XM_014111042, XM_014111179, XM_014111339, XM_014111489, XM_014111561, XM_014111894, XM_014111895, XM_014111896, XM_014111897, XM_014111898, XM_014113186, XM_014113678, XM_014113679, XM_014113681, XM_014113683, XM_014113684, XM_014113685, XM_014113910, XM_014113911, XM_014113948, XM_014113949, XM_014113967,
XM_014114010, XM_014114417, XM_014114460, XM_014114484, XM_014114485, XM_014114486, XM_014114592, XM_014114849, XM_014115354, XM_014115355, XM_014115748, XM_014115880, XM_014115982, XM_014116018, XM_014116019, XM_014116331, XM_014116558, XM_014117141, XM_014117142, XM_014117143, XM_014117145, XM_014117321, XM_014117519, XM_014117520, XM_014118191,
XM_014118601, XM_014118880, XM_014119136, XM_014119916, XM_014120199, XM_014120200, XM_014120201, XM_014120202, XM_014120203, XM_014120204, XM_014120205, XM_014120206, XM_014120207, XM_014120208, XM_014120209, XM_014120210, XM_014120211, XM_014120212, XM_014120213, XM_014120214, XM_014120532, XM_014121492, XM_014121516, XM_014121983, XM_014122526,
XM_014122527, XM_014122532, XM_014122534, XM_014122535, XM_014122759, XM_014122781, XM_014122784, XM_534777, XM_535503, XM_535608, XM_538906, XM_539070, XM_544407, XM_547541, XM_547695, XM_548090, XM_844693, XM_845953, XM_846077, XM_847417, XM_847511, XM_848443
